# meiotic strand invasion involved in reciprocal meiotic recombination

Organism: Dictyostelium discoideum
Source: Gene Ontology annotations
Aspect: biological process
Evidence codes: IBA biological aspect of ancestor

The cell cycle process in which double strand breaks are formed and repaired through a double Holliday junction intermediate resulting in meiotic recombination. Meiotic recombination is the cell cycle process in which double strand breaks are formed and repaired through a double Holliday junction intermediate.

Genes annotated directly (1):
- hop2 (hypothetical protein): involved in, IBA

Identifier: GO:0010774
Parent terms: is a meiotic strand invasion; part of reciprocal meiotic recombination
